Organism: Canis lupus familiaris
Source: Gene Ontology annotations
Aspect: molecular function
Evidence codes: IBA biological aspect of ancestor; IEA electronic annotation

Genes annotated directly (1):
- FPGS: enables, IEA; IBA

GO term: tetrahydrofolylpolyglutamate synthase activity
Catalysis of the reaction: ATP + tetrahydrofolyl-(Glu)(n) + L-glutamate = ADP + phosphate + tetrahydrofolyl-(Glu)(n+1).
Identifier: GO:0004326
Synonyms: folylpolyglutamate synthase activity
Parent terms: is a acid-amino acid ligase activity
